# thyrotoxicosis

Organism: Saccharomyces cerevisiae S288C
Source: Alliance of Genome Resources disease annotations
Evidence codes: IEA electronic annotation

A thyroid gland disease that is characterized by excess thyroid hormone.

Associated genes (4):
- BI3 (cytochrome b mRNA maturase bI3): marker via orthology, IEA based on Mt-cyb (Rno)
- BI4 (intron-encoded RNA maturase bI4): marker via orthology, IEA based on Mt-cyb (Rno)
- COB (cytochrome b): marker via orthology, IEA based on Mt-cyb (Rno)
- BI2 (cytochrome b mRNA maturase bI2): marker via orthology, IEA based on Mt-cyb (Rno)

Identifier: DOID:7997
Synonyms: thyrotoxicoses
Parent terms: is a hyperthyroidism
